Cell type: Pericytes, Yolk sac
Species: Mus musculus
Database: singleCellBase
Subtypes: Pericytes and smooth muscle cell
Papers: Requisite Chromatin Remodeling for Myeloid and Erythroid Lineage Differentiation from Erythromyeloid Progenitors
Tissue: Yolk sac

Markers, PMID 33207205 (5):
Acta2, Cd248, Desmin, Hand1, Tbx20
